regulation of IRE1-mediated unfolded protein response
Mus musculus, Gene Ontology annotations

Any process that modulates the frequency, rate or extent of the IRE1-mediated unfolded protein response.

Identifier: GO:1903894
Synonyms: regulation of endoplasmic reticulum unfolded protein response; IRE1 signaling; regulation of IRE1 branch of UPR; regulation of UPR signaling by IRE1 stress sensor
Parent terms: is a regulation of endoplasmic reticulum unfolded protein response
Regulates: regulates IRE1-mediated unfolded protein response
Child terms with annotated genes: negative regulation of IRE1-mediated unfolded protein response (7); positive regulation of IRE1-mediated unfolded protein response (2)
Aspect: biological process
Evidence codes: IBA biological aspect of ancestor; IEA electronic annotation; ISO sequence orthology; ISS sequence or structural similarity

Genes annotated directly (3):
- Cops5 (COP9 signalosome subunit 5): involved in, IEA; ISO
- Ficd (FIC domain containing): involved in, ISS; IBA; IEA; ISO
- Hspa5 (heat shock protein family A (Hsp70) member 5): involved in, IEA; ISO

Further genes annotated to more specific terms (8):
Agr2, Bfar, Ddrgk1, Dnajb9, Pdia6, Tmbim6, Tmem33, Ufl1
